# Crouzon syndrome

Organism: Homo sapiens
Source: Orphanet rare diseases and associated genes

Crouzon disease is characterized by craniosynostosis and facial hypoplasia.

Associated genes (1):
- FGFR2 (fibroblast growth factor receptor 2): disease-causing germline mutation(s) (gain of function), PMID:20301628

Identifier: ORPHA:207
Parent terms: is a Syndromic craniosynostosis; is a Craniostenosis with strabismus; is a Craniofacial anomaly with cataract
